microRNA set: GO0030279 negative regulation of ossification
Species: Mus musculus
Database: miEAA, miRWalk GO mature

microRNAs (23):
mmu-miR-124-3p mmu-miR-145a-5p mmu-miR-15a-5p mmu-miR-16-5p mmu-miR-181a-1-3p mmu-miR-181a-5p mmu-miR-195a-5p mmu-miR-210-3p mmu-miR-223-3p mmu-miR-24-3p mmu-miR-26a-5p mmu-miR-27b-3p mmu-miR-297a-5p mmu-miR-30e-5p mmu-miR-340-5p mmu-miR-34a-5p mmu-miR-34c-5p mmu-miR-362-5p mmu-miR-449a-5p mmu-miR-497a-5p mmu-miR-503-5p mmu-miR-7b-5p mmu-miR-9-5p
